pyruvate fermentation to lactate
Bos taurus, Gene Ontology annotations

The anaerobic chemical reactions and pathways resulting in the breakdown of pyruvate into D-lactate or L-lactate.

Identifier: GO:0019244
Synonyms: lactate anabolism from pyruvate; lactate biosynthetic process from pyruvate; lactate formation from pyruvate; lactate synthesis from pyruvate
Parent terms: is a lactate metabolic process; is a pyruvate fermentation
Aspect: biological process
Evidence codes: IBA biological aspect of ancestor

Genes annotated directly: involved in, IBA (6):
A0A3Q1LY19, A0A3Q1M4R3, LDHA, LDHAL6B, LDHB, LDHC
